Organism: Bos taurus
Source: Gene Ontology annotations
Aspect: biological process
Evidence codes: IEA electronic annotation; NAS non-traceable author statement

Genes annotated directly (2):
- S100B (S100 calcium binding protein B): involved in, NAS PMID:11264299
- IL1B (interleukin 1 beta): involved in, IEA

Further genes annotated to more specific terms (1):
C3

GO term: positive regulation of complement activation
Any process that activates or increases the frequency, rate or extent of complement activation.
Identifier: GO:0045917
Synonyms: positive regulation of complement cascade; up regulation of complement activation; up-regulation of complement activation; upregulation of complement activation
Parent terms: is a positive regulation of immune effector process; is a positive regulation of humoral immune response; is a regulation of complement activation
Regulates: positively regulates complement activation
Child terms with annotated genes: positive regulation of activation of membrane attack complex (1)
